# retina specific

Organism: Homo sapiens
Source: miEAA, isomiRdb Tissue specific mature

microRNAs (7):
- hsa-miR-124-3p
- hsa-miR-182-5p
- hsa-miR-183-3p
- hsa-miR-183-5p
- hsa-miR-204-5p
- hsa-miR-211-5p
- hsa-miR-216a-5p
